ribavirin
Homo sapiens, DSigDB

Evidence: PubChem bioassay activity

Targets (4):
- ESR1 (estrogen receptor 1): Ratio Potency (uM) 37.9783 uM; Potency 51.626 uM
- TDP1 (tyrosyl-DNA phosphodiesterase 1): Potency 1.0323 uM; Potency 1.1582 uM; Potency 1.4581 uM
- CXCL8 (C-X-C motif chemokine ligand 8): Potency 66.8242 uM
- ALDH1A1 (aldehyde dehydrogenase 1 family member A1): Potency 25.1189 uM
